Organism: Bos taurus
Source: Gene Ontology annotations
Aspect: biological process
Evidence codes: IBA biological aspect of ancestor

Genes annotated directly (1):
- NSG2 (neuronal vesicle trafficking associated 2): involved in, IBA

GO term: postsynaptic neurotransmitter receptor cycle
The process during which neurotransmitter receptors in the postsynaptic specialization membrane are recycled via the endosome. This cycle includes release from anchoring (trapping), diffusion in the synaptic membrane to the postsynaptic endocytic region, endocytosis, transport to the endosome, recycling in the endosome, transport back the synaptic membrane and subsequent trapping in the postsynaptic specialization membrane.
Identifier: GO:0099630
Parent terms: is a establishment of localization in cell; is a neurotransmitter receptor cycle
